GO term: uridine biosynthetic process
Species: Xenopus tropicalis
Database: Gene Ontology annotations
Description: The chemical reactions and pathways resulting in the formation of uridine, uracil riboside, a ribonucleoside very widely distributed but occurring almost entirely as phosphoric esters in ribonucleotides and ribonucleic acids.
Identifier: GO:0046109
Synonyms: uridine anabolism; uridine biosynthesis; uridine formation; uridine synthesis
Parent terms: is a uridine metabolic process; is a pyrimidine ribonucleoside biosynthetic process
Aspect: biological process
Evidence codes: IBA biological aspect of ancestor

Genes annotated directly (1):
- cda (cytidine deaminase): involved in, IBA
